Gene set: PMC3149740__F5
Species: Homo sapiens
Database: Harmonizome dataset PFOCR Pathway Figure Associations 2024
Description: Mammals have two distinct but ultimately converging pathways to apoptosis (Pathway Figure Optical Character Recognition, )
Study: PMC3149740
Link: https://pfocr.wikipathways.org/figures/PMC3149740__F5.html
Set type: pathway
Association: protein-pathway associations extracted from figures in published literature
Measurement: association by literature curation

Genes (9):
BAD BAX BID BIK BMF BOK FADD HRK TRADD
